Organism: Homo sapiens
Source: DISEASES (Jensen lab), knowledge channel; confidence from 1 to 5

Genes annotated directly (1):
- ABCB7 (ATP binding cassette subfamily B member 7): confidence 5, MedlinePlus

Term: chromosome 22q11.2 microduplication syndrome
A chromosomal duplication syndrome that has material basis in duplication of the chromosome 22q11.2 region.
Identifier: DOID:0060436
Synonyms: 22q11.2 duplication; 22q11.2 microduplication syndrome; chromosome 22q11.2 duplication syndrome; trisomy 22q11.2
Parent terms: is a chromosomal duplication syndrome; is a DiGeorge syndrome; is a Multiple Abnormalities
